citrate transmembrane transporter activity
Mus musculus, Gene Ontology annotations

Enables the transfer of citrate, 2-hydroxy-1,2,3-propanetricarboxylate, from one side of a membrane to the other.

Identifier: GO:0015137
Parent terms: is a tricarboxylic acid transmembrane transporter activity
Child terms with annotated genes: citrate secondary active transmembrane transporter activity (1)
Aspect: molecular function
Evidence codes: IBA biological aspect of ancestor; IDA direct assay; IEA electronic annotation; ISO sequence orthology; ISS sequence or structural similarity

Genes annotated directly (5):
- Sfxn5 (sideroflexin 5): enables, IBA; ISO; IEA
- Slc13a2 (solute carrier family 13 (sodium-dependent dicarboxylate transporter), member 2): enables, IEA; ISO
- Slc13a3 (solute carrier family 13 (sodium-dependent dicarboxylate transporter), member 3): enables, IBA; ISO
- Slc13a5 (solute carrier family 13 (sodium-dependent citrate transporter), member 5): enables, IDA PMID:14656221; IBA; ISO; IEA
- Slc35g1 (solute carrier family 35, member G1): enables, ISS; IEA; ISO

Further genes annotated to more specific terms (1):
Slc25a1
